microRNA set: GO0031201 snare complex
Species: Mus musculus
Database: miEAA, miRWalk GO mature

microRNAs (19):
mmu-miR-362-5p, mmu-miR-24-3p, mmu-miR-7b-5p, mmu-miR-425-5p, mmu-miR-26a-5p, mmu-miR-340-5p, mmu-miR-181a-5p, mmu-miR-541-5p, mmu-miR-9-5p, mmu-miR-19b-3p, mmu-miR-223-3p, mmu-miR-758-3p, mmu-miR-149-5p, mmu-miR-136-5p, mmu-let-7b-5p, mmu-miR-124-3p, mmu-miR-34b-5p, mmu-miR-297a-5p, mmu-miR-324-3p
